Gene set: PMC5463358 F3
Species: Homo sapiens
Database: Enrichr library PFOCR Pathways 2023
Study: PMC5463358
Set type: genes read from a pathway figure of a published paper
Resource: https://pfocr.wikipathways.org/

Genes (23):
- CCL12
- CCL2 (C-C motif chemokine ligand 2)
- CD14 (CD14 molecule)
- CD86 (CD86 molecule)
- GSK3B (glycogen synthase kinase 3 beta)
- HMGB1 (high mobility group box 1)
- IFNG (interferon gamma)
- IFNGR1 (interferon gamma receptor 1)
- IFNGR2 (interferon gamma receptor 2)
- IL10 (interleukin 10)
- IL18 (interleukin 18)
- IL4R (interleukin 4 receptor)
- JAK1 (Janus kinase 1)
- JAK2 (Janus kinase 2)
- JAK3 (Janus kinase 3)
- MYD88 (MYD88 innate immune signal transduction adaptor)
- STAT1 (signal transducer and activator of transcription 1)
- STAT3 (signal transducer and activator of transcription 3)
- STAT6 (signal transducer and activator of transcription 6)
- SYK (spleen associated tyrosine kinase)
- TLR4 (toll like receptor 4)
- TNF (tumor necrosis factor)
- TYK2 (tyrosine kinase 2)
